peptide antigen assembly with MHC class II protein complex
Danio rerio, Gene Ontology annotations

The binding of a peptide to the antigen binding groove of an MHC class II protein complex.

Identifier: GO:0002503
Parent terms: is a peptide antigen assembly with MHC protein complex; part of MHC class II protein complex assembly; part of antigen processing and presentation of peptide antigen via MHC class II
Aspect: biological process
Evidence codes: IBA biological aspect of ancestor

Genes annotated directly: involved in, IBA (10):
- b2m (beta-2-microglobulin)
- b2ml (beta-2-microglobulin, like)
- mhc2d4b (major histocompatibility complex class II d4b)
- mhc2d8.35a1 (major histocompatibility complex class II d8.35a1)
- mhc2d8.35b2 (major histocompatibility complex class II d8.35b2)
- mhc2d8.46a (major histocompatibility complex class II d8.46a)
- mhc2dbb (major histocompatibility complex class II DBB gene)
- mhc2dga (major histocompatibility complex class II DGA gene)
- mhc2dhb (major histocompatibility complex class II DHB gene)
- zmp:0000001006 (zmp:0000001006)
